Disease: autosomal dominant intellectual developmental disorder 55
Species: Drosophila melanogaster
Database: Alliance of Genome Resources disease annotations
Description: An autosomal dominant intellectual developmental disorder that is characterized by onset of myoclonic seizures in the first years of life, global developmental delay, intellectual disability, speech delay and ataxic gait that has material basis in heterozygous mutation in the NUS1 gene on chromosome 6q22.
Identifier: DOID:0080227
Synonyms: autosomal dominant intellectual developmental disorder 55 with seizures; autosomal dominant mental retardation 55; autosomal dominant mental retardation 55 with seizures; INTELLECTUAL DISABILITY, AUTOSOMAL DOMINANT 55, WITH SEIZURES; MRD55
Parent terms: is a autosomal dominant intellectual developmental disorder
Evidence codes: IEA electronic annotation

Associated genes (1):
- Tango14 (Transport and Golgi organization 14): implicated, CEA (Tango14<W276C>) PMID:38520610; CEA (P{UAS-Tango14.RNAi.S}unspecified) PMID:38520610 | implicated via orthology, IEA based on NUS1 (Hsa)
